GO term: transcription coregulator activity
Species: Aspergillus nidulans FGSC A4
Database: Gene Ontology annotations
Description: A transcription regulator activity that modulates the transcription of specific gene sets via binding to a DNA-binding transcription factor at a specific genomic locus, either on its own or as part of a complex. Coregulators often act by altering chromatin structure and modifications. For example, one class of transcription coregulators modifies chromatin structure through covalent modification of histones. A second class remodels the conformation of chromatin in an ATP-dependent fashion. A third class modulates interactions of DNA-bound DNA-binding transcription factors with other transcription coregulators.
Identifier: GO:0003712
Synonyms: transcription cofactor activity; transcription coreceptor activity; transcriptional co-regulator
Parent terms: is a transcription regulator activity
Child terms with annotated genes: transcription coactivator activity (17); transcription corepressor activity (9)
Aspect: molecular function
Evidence codes: IBA biological aspect of ancestor; IEA electronic annotation

Genes annotated directly: enables, IBA (9):
- ANIA_00816 (transcription initiation factor IIA large subunit)
- ANIA_05640 (protein nmy1)
- ANIA_07297 (uncharacterized protein)
- ANIA_06264 (LIM domain-binding protein)
- ANIA_02255 (putative SNF2 family helicase/ATPase)
- ANIA_01369 (Paf1-complex subunit LEO1)
- ANIA_00719 (transcriptional regulator SPT3)
- ANIA_04320 (putative RSC complex subunit Sfh1)
- srb7

Genes annotated directly: enables, IEA (15):
ANIA_02078, med7, ANIA_04210, ANIA_02701, ANIA_00291, nut1, gcnE, ANIA_04160, med6, ANIA_02046, soh1, srb8, ANIA_06109, MED19, nut2

Genes annotated directly: enables, IBA; IEA (6):
med8, ANIA_05375, srb4, rgr1, esa1, srb5

Further genes annotated to more specific terms (21):
- adaB (chromatin-binding transcription regulator ADA2)
- AN10449
- ANIA_00440 (histone acetyltransferase NGG1)
- ANIA_00879 (DUF1014 domain protein)
- ANIA_01546 (transcriptional regulator SIN3)
- ANIA_01669 (prefoldin-like protein)
- ANIA_03063 (putative regulatory factor Sgt1)
- ANIA_03693 (SIF2 family protein)
- ANIA_04861 (transcription elongation factor DST1)
- ANIA_04928 (transcription factor TFIIB)
- ANIA_05099 (protein lafA)
- ANIA_05598 (uncharacterized protein)
- ANIA_05806 (transcriptional coactivator p15/PC4 family protein)
- ANIA_07143 (putative ribosome associated DnaJ chaperone Zuotin)
- ANIA_08817 (putative clock controled protein (Ccg-8))
- hir3 (protein hir3)
- mbf1 (multiprotein-bridging factor 1)
- nctB (negative cofactor 2 transcription regulator complex subunit NCB2)
- rcoA (protein rcoA)
- sin4
- swc4
